Organism: Rattus norvegicus
Source: Rat Genome Database, Mammalian Phenotype annotations

Genes whose perturbation gives this phenotype (1):
- Shank2 (SH3 and multiple ankyrin repeat domains 2): PMID:29970986

Further genes annotated to more specific terms (3):
Slc6a4, Nr3c1, Oprl1

Phenotype: enhanced conditioning behavior
enhanced ability to change behavior in response to a reward or punishment each time an action is performed
Identifier: MP:0012316
Synonyms: enhanced conditioning behaviour; increased conditioning behavior
Parent terms: is a abnormal learning/memory/conditioning
Child terms with annotated genes: enhanced cued conditioning behavior (1); enhanced conditioned place preference behavior (2)
